Organism: Saccharomyces cerevisiae S288C
Source: Alliance of Genome Resources disease annotations
Evidence codes: IEA electronic annotation

Associated genes (1):
- GLR1 (glutathione-disulfide reductase GLR1): implicated via orthology, IEA based on GSR (Hsa)

Disease: congenital nonspherocytic hemolytic anemia 10
A congenital nonspherocytic hemolytic anemia that has material basis in homozygous or compound heterozygous mutation in the GSR gene on chromosome 8p21.
Identifier: DOID:0051009
Synonyms: CNSHA10; Hemolytic Anemia due to Deficiency of Glutathione Reductase, in Red Cells; Hemolytic Anemia due to Glutathione Reductase Deficiency
Parent terms: is a congenital nonspherocytic hemolytic anemia
